Organism: Homo sapiens
Source: Harmonizome dataset GO Biological Process Annotations 2025
Set type: biological process
Association: gene-biological process associations from curated gene annotations
Measurement: association by literature curation

Genes (92):
- UBXN6 (UBX domain protein 6)
- DNAJB9 (DnaJ heat shock protein family (Hsp40) member B9)
- PSMC6 (proteasome 26S subunit, ATPase 6)
- DERL1 (derlin 1)
- DNAJC10 (DnaJ heat shock protein family (Hsp40) member C10)
- UBE4A (ubiquitination factor E4A)
- SYVN1 (synoviolin 1)
- BAG6 (BAG cochaperone 6)
- UBXN4 (UBX domain protein 4)
- FBXO6 (F-box protein 6)
- UBE2J2 (ubiquitin conjugating enzyme E2 J2)
- UBQLN2 (ubiquilin 2)
- OS9 (OS9 endoplasmic reticulum lectin)
- EDEM2 (ER degradation enhancing alpha-mannosidase like protein 2)
- STUB1 (STIP1 homology and U-box containing protein 1)
- FAF2 (Fas associated factor family member 2)
- CCDC47 (coiled-coil domain containing 47)
- SEL1L2 (SEL1L2 adaptor subunit of SYVN1 ubiquitin ligase)
- DERL2 (derlin 2)
- USP19 (ubiquitin specific peptidase 19)
- TMUB2 (transmembrane and ubiquitin like domain containing 2)
- UBQLN1 (ubiquilin 1)
- BRSK2 (BR serine/threonine kinase 2)
- DNAJB2 (DnaJ heat shock protein family (Hsp40) member B2)
- MAN1A1 (mannosidase alpha class 1A member 1)
- EDEM3 (ER degradation enhancing alpha-mannosidase like protein 3)
- HSPA5 (heat shock protein family A (Hsp70) member 5)
- AMFR (autocrine motility factor receptor)
- DNAJB12 (DnaJ heat shock protein family (Hsp40) member B12)
- JKAMP (JNK1/MAPK8 associated membrane protein)
- FBXO17 (F-box protein 17)
- RNF145 (ring finger protein 145)
- RHBDD2 (rhomboid domain containing 2)
- RNF121 (ring finger protein 121)
- RNF185 (ring finger protein 185)
- NCCRP1 (NCCRP1, F-box associated domain containing)
- SEL1L (SEL1L adaptor subunit of SYVN1 ubiquitin ligase)
- ANKZF1 (ankyrin repeat and zinc finger peptidyl tRNA hydrolase 1)
- FOXRED2 (FAD dependent oxidoreductase domain containing 2)
- HSP90B1 (heat shock protein 90 beta family member 1)
- HERPUD1 (homocysteine inducible ER protein with ubiquitin like domain 1)
- ECPAS (Ecm29 proteasome adaptor and scaffold)
- EDEM1 (ER degradation enhancing alpha-mannosidase like protein 1)
- STT3B (STT3 oligosaccharyltransferase complex catalytic subunit B)
- AUP1 (AUP1 lipid droplet regulating VLDL assembly factor)
- MAN1B1 (mannosidase alpha class 1B member 1)
- TRIM25 (tripartite motif containing 25)
- TMUB1 (transmembrane and ubiquitin like domain containing 1)
- WFS1 (wolframin ER transmembrane glycoprotein)
- FAF1 (Fas associated factor 1)
- TOR1A (torsin family 1 member A)
- UBE2J1 (ubiquitin conjugating enzyme E2 J1)
- MAN1C1 (mannosidase alpha class 1C member 1)
- NPLOC4 (NPL4 homolog, ubiquitin recognition factor)
- RNF5 (ring finger protein 5)
- UBXN10 (UBX domain protein 10)
- UBE4B (ubiquitination factor E4B)
- SEC61B (SEC61 translocon subunit beta)
- CANX (calnexin)
- ERLIN2 (ER lipid raft associated 2)
- ERLIN1 (ER lipid raft associated 1)
- FBXO44 (F-box protein 44)
- CALR (calreticulin)
- TMEM129 (transmembrane protein 129, E3 ubiquitin ligase)
- RNF175 (ring finger protein 175)
- ERLEC1 (endoplasmic reticulum lectin 1)
- FBXO27 (F-box protein 27)
- UBXN8 (UBX domain protein 8)
- ATF6 (activating transcription factor 6)
- XBP1 (X-box binding protein 1)
- CALR3 (calreticulin 3)
- TMEM67 (transmembrane protein 67)
- RHBDD1 (rhomboid domain containing 1)
- AFG2B (AAA ATPase AFG2B)
- MMP1 (matrix metallopeptidase 1)
- RNF139 (ring finger protein 139)
- RNF103 (ring finger protein 103)
- MARCHF6 (membrane associated ring-CH-type finger 6)
- FAM8A1 (family with sequence similarity 8 member A1)
- MAN1A2 (mannosidase alpha class 1A member 2)
- FBXO2 (F-box protein 2)
- VCP (valosin containing protein)
- SELENOS (selenoprotein S)
- RCN3 (reticulocalbin 3)
- PRKN (parkin RBR E3 ubiquitin protein ligase)
- YOD1 (YOD1 deubiquitinase)
- GET4 (guided entry of tail-anchored proteins factor 4)
- TRIM13 (tripartite motif containing 13)
- UBE2G2 (ubiquitin conjugating enzyme E2 G2)
- UFD1 (ubiquitin recognition factor in ER associated degradation 1)
- DERL3 (derlin 3)
- SGTA (small glutamine rich tetratricopeptide repeat co-chaperone alpha)

Set: ERAD pathway
Link: http://amigo.geneontology.org/amigo/term/GO:0036503
